# negative regulation of beta-catenin-TCF complex assembly

Organism: Canis lupus familiaris
Source: Gene Ontology annotations
Aspect: biological process
Evidence codes: IEA electronic annotation

Any process that stops, prevents or reduces the frequency, rate or extent of beta-catenin-TCF complex assembly.

Genes annotated directly (1):
- DACT1 (dishevelled binding antagonist of beta catenin 1): involved in, IEA

Identifier: GO:1904864
Synonyms: down regulation of beta-catenin-TCF complex assembly; down regulation of beta-catenin-TCF complex formation; down-regulation of beta-catenin-TCF complex assembly; down-regulation of beta-catenin-TCF complex formation; downregulation of beta-catenin-TCF complex assembly; downregulation of beta-catenin-TCF complex formation
Parent terms: is a negative regulation of protein-containing complex assembly; is a regulation of beta-catenin-TCF complex assembly
Regulates: negatively regulates beta-catenin-TCF complex assembly
